Organism: Homo sapiens
Source: Harmonizome dataset DisGeNET Gene-Phenotype Associations
Set type: phenotype
Association: gene-phenotype associations curated from genetic association studies
Measurement: genetic association by data aggregation from genome-wide association and other genetic association studies

Genes (13):
- ADAMTS2 (ADAM metallopeptidase with thrombospondin type 1 motif 2)
- BTNL2 (butyrophilin like 2)
- CHST14 (carbohydrate sulfotransferase 14)
- COL1A1 (collagen type I alpha 1 chain)
- COL1A2 (collagen type I alpha 2 chain)
- COL7A1 (collagen type VII alpha 1 chain)
- CYP26C1 (cytochrome P450 family 26 subfamily C member 1)
- ECM1 (extracellular matrix protein 1)
- HLA-DRB1 (major histocompatibility complex, class II, DR beta 1)
- IKBKG (inhibitor of nuclear factor kappa B kinase regulatory subunit gamma)
- MFN2 (mitofusin 2)
- NPPA (natriuretic peptide A)
- PPOX (protoporphyrinogen oxidase)

Gene list: Cicatrization
Link: https://www.disgenet.org/browser/0/1/0/C0008767
